Organism: Homo sapiens
Source: Enrichr library TargetScan microRNA 2017
Set type: predicted targets of a microRNA
Resource: http://www.targetscan.org/

Genes (1779):
A1CF, AAGAB, AAK1, AASS, ABAT, ABCA1, ABCA8, ABCC9, ABHD13, ABHD15, ABLIM1, ABRACL, ABTB3, ACACA, ACADSB, ACBD3, ACER3, ACOX1, ACP3, ACSL1, ACSL6, ACTC1, ACTG1, ACTN4, ACTR10,
ACTR3, ACTR3C, ACVR2A, ADAM10, ADAM18, ADAM19, ADAM22, ADAMTS19, ADAMTS3, ADAMTS8, ADAMTS9, ADAT2, ADCY1, ADCY2, ADCYAP1R1, ADGRA1, ADGRB3, ADGRE3, ADH4, ADI1, ADIPOQ, ADIPOR2, AEN, AFAP1, AFG2A,
AGBL4, AGFG1, AGK, AGPAT5, AGPS, AICDA, AK4, AK5, AKAP13, AKAP19, AKIRIN1, AKR1C3, AKR7L, AKT3, ALG10, ALPK1, ALPK3, AMACR, AMER3, AMMECR1, ANGEL1, ANGEL2, ANGPT1, ANGPTL1, ANK3,
ANKH, ANKLE1, ANKRD26, ANKRD34A, ANKRD34B, ANKS1A, ANKS6, ANO4, ANXA7, AP1AR, AP1S2, AP1S3, AP3D1, AP4S1, APAF1, APBA1, APBA2, APBB1IP, APLF, APMAP, APOBEC4, APOL6, APOOL, APPBP2, ARF4,
ARFGEF2, ARHGAP20, ARHGAP32, ARHGAP35, ARHGAP42, ARHGEF12, ARHGEF38, ARID1B, ARK2N, ARL11, ARL17A, ARL4C, ARMS2, ARPC1A, ARPC5, ARPP21, ARSD, ASAP1, ASAP2, ASB14, ASTN1, ATF7, ATG2B, ATG7, ATMIN,
ATP10D, ATP11A, ATP13A3, ATP2A3, ATP2B4, ATP5PB, ATP6V1G1, ATP8B2, ATP8B3, ATP9A, ATRN, ATXN10, ATXN3, ATXN7L1, ATXN7L3B, AZIN1, B3GALNT1, B3GALT1, B3GALT6, B4GALT6, BACH1, BACH2, BAIAP3, BBS4, BCAT1,
BCKDHB, BCL11A, BCL2L2, BCLAF3, BEND4, BID, BLOC1S2, BLOC1S6, BLTP3A, BMPR2, BMS1, BNC1, BNIP2, BNIP3L, BOC, BORCS5, BPNT2, BRAP, BRWD1, BRWD3, BTBD19, BTBD3, BTBD9, BTF3L4, BTN3A2,
C11orf58, C11orf87, C16orf82, C17orf67, C18ORF21, C18orf54, C1GALT1C1, C1orf216, C1orf52, C21orf91, C22orf46P, C2orf68, C3orf38, C5orf15, C5orf47, C6orf132, C6orf136, C8orf34, CA10, CA5B, CACNA1D, CACNA1E, CACNB2, CACNB4, CACTIN,
CACYBP, CADM1, CADPS2, CALCR, CALHM2, CAND1, CAP1, CAP2, CAPN2, CASD1, CASP2, CASP3, CASP7, CASQ2, CAST, CAT, CBLL1, CBX3, CCDC141, CCDC170, CCDC186, CCDC50, CCDC71L, CCDC85A, CCL22,
CCN3, CCNA1, CCND2, CCNG2, CCNH, CCP110, CCSER1, CCSER2, CD1C, CD1D, CD1E, CD200R1, CD209, CD2AP, CD46, CD59, CD8B, CD99, CDC14A, CDC25A, CDC50A, CDC7, CDCP1, CDH2, CDH6,
CDIN1, CDK6, CDKL2, CDKN1B, CDNF, CDS2, CEBPA, CELF3, CELF4, CELF6, CEMIP, CENPN, CENPQ, CEP112, CEP170, CEP44, CEP63, CEP85L, CETN2, CFAP418, CFLAR, CGNL1, CHD7, CHML, CHMP7,
CHN1, CHRAC1, CHRM1, CHRNB4, CIAPIN1, CIMIP6, CISD1, CKAP2, CLDN23, CLEC12B, CLEC1A, CLEC2D, CLEC3A, CLGN, CLIC2, CLIP3, CLN5, CLOCK, CLP1, CLSTN3, CLYBL, CMKLR1, CMPK2, CMTM4, CMTM6,
CMTR1, CNGB3, CNN3, CNOT6L, CNR1, CNTD1, CNTNAP2, CNTNAP3, CNTNAP3B, COG3, COL11A1, COL4A4, COMMD2, COPA, COQ10B, COX15, COX19, CPLX2, CPLX3, CPLX4, CPNE8, CPNE9, CPOX, CPSF6, CPXM2,
CREB1, CREB3L2, CREB5, CRIPT, CRISPLD1, CRISPLD2, CRKL, CROT, CRTAP, CRTC2, CSDE1, CSGALNACT2, CSMD1, CSN1S1, CSN2, CSRNP3, CSRP1, CST9, CT47A1, CT47A10, CT47A11, CT47A2, CT47A3, CT47A4, CT47A5,
CT47A6, CT47A7, CT47A8, CT47A9, CT47B1, CTAGE1, CTH, CTNNA3, CTSC, CTSS, CTTNBP2NL, CTXN2, CUL3, CUX1, CXADR, CXCL2, CYB561D1, CYB5R3, CYB5R5, CYCS, CYGB, CYP1A1, CYP24A1, CYP2U1, DAB2,
DAB2IP, DAG1, DARS1, DAZL, DCAF11, DCAF16, DCAF5, DCAF8, DCC, DCLK1, DCLK3, DCTN4, DCTN5, DCUN1D1, DCUN1D5, DDHD1, DEGS1, DENND1B, DENND2C, DENND5B, DENND6A, DEPDC5, DGCR8, DGKG, DHRS12,
DHX33, DHX38, DIAPH3, DICER1, DIO2, DIPK1A, DIRAS2, DIS3, DISC1, DLD, DLGAP1, DLGAP2, DMAC2L, DMD, DMXL1, DMXL2, DNAH14, DNAH8, DNAJB14, DNAJC3, DNASE2B, DOCK9, DPF2, DPH3, DRC1,
DRP2, DSEL, DSTYK, DUSP9, DVL3, DYDC2, DYNLT5, DZIP3, EBF1, EBF3, EDIL3, EDNRA, EEA1, EFR3A, EGFL6, EGR3, EHHADH, EID1, EIF1, EIF1AD, EIF1AX, EIF2AK1, EIF2S1, EIF4EBP2, EIF5A2,
ELMOD2, ELOVL4, ELOVL5, EMCN, EMP1, ENAH, ENKUR, ENO4, ENOSF1, ENOX2, ENTPD1, EPB41, EPB41L4B, EPB41L5, EPC2, EPCIP, EPG5, EPGN, EPHA3, EPHA5, EPHB2, EPM2AIP1, ERBB4, ERCC4, ERCC6L2,
ERG, ERI1, ERI2, ERICH4, ERLEC1, ERLIN1, ERP44, ERVV-1, ESCO2, ESR1, ESYT1, EVC2, EYA4, EYS, EZH1, F2R, F8, F9, FAABTP, FAM107B, FAM110B, FAM110C, FAM131B, FAM13B, FAM149B1,
FAM151B, FAM161B, FAM216B, FAM76B, FAM8A1, FAR1, FASTKD2, FAT3, FBN1, FBN2, FBXL12, FBXL20, FBXO22, FBXO28, FBXO32, FBXO33, FCRL1, FECH, FERRY3, FGB, FGD4, FGD6, FGF12, FGF14, FGL1,
FHDC1, FHIP1A, FIBP, FLG2, FLRT3, FLT1, FLVCR2, FMN1, FMO2, FNDC1, FNDC3A, FNDC3B, FNIP1, FOXJ3, FOXN1, FOXN2, FOXO3, FOXP1, FOXP2, FRAS1, FRAT1, FREM2, FRMD6, FRMPD4, FUNDC2,
FUS, FUT2, FUT9, FXN, FXR1, FZD3, G2E3, G3BP2, G6PC1, G6PC2, GABPA, GABPB1, GABRA4, GABRB1, GABRB2, GAGE1, GALNT10, GALR1, GAN, GARIN6, GARRE1, GAS6, GCC1, GCG, GCLC,
GCLM, GCNT1, GDAP2, GDF10, GDF11, GDPD1, GFOD1, GFPT1, GINM1, GLB1, GLCE, GLS2, GMPR2, GNA12, GNB1, GNE, GNG2, GNGT2, GNL3L, GOLM2, GOLT1A, GOLT1B, GON7, GPC6, GPHN,
GPR137C, GPR174, GPR180, GPR26, GRAMD1C, GRAMD4, GREM1, GRHL1, GRIA4, GRID1, GRIN2A, GRIN3A, GRIP2, GRK3, GRM5, GUCY1A1, GUCY1B1, GXYLT1, GYG1, H1-0, H2AJ, H6PD, HAP1, HAPLN1, HAS2,
HBS1L, HCN1, HDLBP, HECA, HECW1, HECW2, HELZ, HEPHL1, HERC3, HGF, HLF, HMCN1, HMGA2, HMGB1, HMGB3, HMGN4, HNRNPA0, HNRNPA2B1, HNRNPA3, HNRNPU, HOOK3, HOXA10, HOXC5, HOXD11, HPGD,
HPGDS, HS2ST1, HS6ST2, HS6ST3, HSD17B12, HSDL1, HSH2D, HSPA12A, HTT, HUNK, HUS1, HYCC2, HYLS1, IBA57, ICA1L, ICE2, IFNAR1, IFT54, IGF1, IGFBP7, IGSF11, IHO1, IKBIP, IKZF1, IKZF2,
IL11, IL12RB1, IL13RA1, IL13RA2, IL17RD, IL1RAP, IL2, IL22RA2, IL40, IL6R, IL6ST, IMPA1, INPP5D, INTS8, IPMK, IPO8, IPPK, IQCJ-SCHIP1, IQGAP2, IQSEC1, IRAK4, IREB2, IRF2BP2, IRF5, IRF8,
IRGQ, ISOC1, ITGA2, ITGAD, ITGB1, ITGB3, ITGB8, ITIH5, ITPR2, ITSN1, IYD, JCAD, JMJD6, JMY, JRK, KBTBD3, KBTBD7, KCNA4, KCNE3, KCNG3, KCNH1, KCNIP4, KCNJ10, KCNJ5, KCNMB2,
KCNQ5, KCNT2, KCTD11, KCTD12, KCTD20, KCTD3, KCTD8, KCTD9, KDELR2, KDM5A, KHK, KIAA0232, KIAA0319, KIAA1143, KIAA1328, KIF13A, KIF1B, KIF1C, KIF20B, KIF2A, KIF5C, KLF12, KLF15, KLF6, KLHDC8A,
KLHL13, KLHL24, KLHL26, KLHL28, KLHL42, KLHL5, KLHL7, KLK2, KLK3, KLRG1, KPNA4, KRABD4, KRAS, KRT10-AS1, KRT32, KRT80, KSR2, LACC1, LAMP1, LAMP2, LAMP3, LANCL3, LARP4, LAX1, LCOR,
LDLRAD4, LEPR, LGSN, LHFPL3, LIMS1, LIN52, LINC02693, LINC02908, LITAF, LIX1, LLPH, LMBRD2, LMLN, LNX2, LONRF1, LONRF2, LPAR1, LPCAT2, LPGAT1, LPIN3, LPP, LRAT, LRP11, LRP1B, LRP2,
LRP2BP, LRP6, LRP8, LRRC31, LRRC38, LRRC75A, LRRTM2, LSM14A, LTB4R, LTBP2, LTO1, LURAP1L, LUZP2, LYNX1, LYRM7, LZTS1, MACROD2, MAF, MAFG, MAGI2, MAGT1, MALT1, MAP10, MAP1B, MAP3K13,
MAP3K2, MAP3K7CL, MAP4K4, MAPK1, MAPK8IP3, MAPK9, MARCHF1, MARCHF5, MAST4, MATCAP2, MATN3, MB21D2, MBL2, MBLAC2, MBNL3, MBTPS2, MCC, MCF2L, MCFD2, MCM4, MCM8, MCPH1, MCTP2, MCUR1, MDFIC,
MDGA1, MEAF6, MECP2, MED13, MED4, MEF2A, MEF2C, MEGF10, MEGF11, MEGF9, METAP1, METTL21A, MEX3B, MEX3C, MFAP3, MFAP3L, MFSD6, MGAT3, MGAT4A, MID1, MIER1, MIMS2, MINDY2, MKLN1, MLH3,
MMAA, MMADHC, MME, MMGT1, MMP1, MMP2, MMP8, MMS22L, MOB1B, MOCS1, MOCS3, MON2, MPHOSPH6, MPL, MPP3, MPPED2, MPRIP, MPZL1, MPZL2, MR1, MRAS, MRPL19, MRPL30, MRPL35, MRS2,
MRTFB, MSANTD4, MSI2, MSRB2, MTAP, MTERF2, MTMR6, MTMR7, MTRNR2L10, MTRNR2L4, MTRNR2L5, MTRNR2L8, MTX3, MUC13, MUC17, MUC20, MXD4, MYCBP2, MYEF2, MYH10, MYH11, MYLIP, MYNN, MYO10, MYO5A,
MYOZ2, MYOZ3, MYRIP, NAA11, NAA38, NAALADL2, NADK2, NAIF1, NAIP, NALF1, NAPB, NAPEPLD, NAV3, NBEA, NBPF11, NBPF14, NBPF15, NCAM1, NCK1, NCMAP, NCOA7, NDC1, NDFIP2, NDRG3, NDST3,
NDUFAF7, NDUFAF8, NECAB1, NECTIN4, NEDD4, NEDD9, NEGR1, NELL2, NETO1, NEUROD1, NEUROD4, NEXMIF, NFASC, NFAT5, NFATC1, NFIA, NFIB, NFKBIZ, NHLH1, NHLRC2, NHS, NIBAN1, NID1, NIPA1, NIPSNAP2,
NKAPD1, NKRF, NKX3-2, NLGN1, NLGN4X, NLRP3, NME5, NMUR1, NNT, NOL10, NOLC1, NOTCH2NLA, NPAP1, NPAS2, NPL, NPNT, NPTX1, NR2C1, NR3C1, NRBP2, NRG3, NRXN1, NRXN3, NT5C1B-RDH14, NT5DC1,
NTRK2, NTS, NUCKS1, NUDCD1, NUDT12, NUDT19, NUFIP2, NUMB, NXN, OAS3, OCRL, ODF2L, OLFM3, OLFML1, OLR1, OPA3, OPCML, OR2L2, OR4N4, OR51E2, ORC4, OSBP2, OSBPL3, OSBPL6, OSGIN2,
OSTM1, OTUD4, OTUD7B, OTX1, OVOL1, OXSR1, P2RY2, PABIR1, PABIR3, PAG1, PAIP1, PAIP2B, PALM2AKAP2, PANK1, PANX2, PAPOLG, PAPPA, PAQR8, PARD6G, PARG, PARP14, PARP8, PARPBP, PATE4, PAX3,
PAX6, PBOV1, PBRM1, PBX1, PBX3, PCDH10, PCDH15, PCDH17, PCDH9, PCDHB11, PCDHB13, PCF11, PCLO, PCMTD1, PCNX4, PCSK1, PCSK5, PDE10A, PDE11A, PDE3B, PDE6A, PDE7B, PDHA1, PDK3, PDPK1,
PDPR, PDS5A, PEAK1, PELI2, PERP, PEX13, PFDN4, PGAM1, PGCKA1, PGM2L1, PGR, PHACTR2, PHACTR4, PHC3, PHF20, PHF20L1, PHF21B, PHIP, PHKA1, PHKB, PHLDB2, PHLPP1, PHTF2, PHYHIPL, PI15,
PI4K2A, PIANP, PIGM, PIGN, PIGY, PIK3AP1, PIK3CD, PIRT, PISD, PITPNA, PJA1, PJA2, PKNOX1, PKP1, PLAAT5, PLAG1, PLCB4, PLCL1, PLCXD2, PLCXD3, PLCZ1, PLEKHA1, PLEKHA5, PLEKHA6, PLEKHB2,
PLEKHF2, PLG, PLGLB1, PLGLB2, PLN, PLSCR3, PLVAP, PLXNA2, PM20D2, PMP2, PNMA6A, POC1B, POF1B, POFUT1, POFUT3, POLE4, POLI, POTEM, POU3F2, PPBP, PPCS, PPIL6, PPIP5K1, PPM1A, PPP1R12B,
PPP1R15B, PPP1R8, PPP1R9B, PPP2R2C, PPP2R5C, PPP3CA, PPP3R1, PRAME, PRDM16, PRDM2, PRDM7, PREPL, PRKAA1, PRKAA2, PRKRA, PRKX, PRLR, PRMT2, PRND, PRPF39, PRPS2, PRR15L, PRR5L, PRRC2C, PRRX1,
PRSS12, PRSS22, PRSS23, PRUNE1, PRUNE2, PSD3, PSMA7, PSMA8, PSMB2, PTAR1, PTBP3, PTCD3, PTCH1, PTCH2, PTER, PTGER3, PTGFR, PTGFRN, PTGR3, PTGS2, PTHLH, PTPMT1, PTPN14, PTPN22, PTPRE,
PTPRJ, PTPRS, PURG, PYHIN1, QNG1, QRSL1, RAB10, RAB27A, RAB27B, RAB33B, RAB37, RAB3B, RAB3GAP1, RAB3GAP2, RAB6B, RAB7A, RAB8A, RAB9B, RABGEF1, RAD50, RAG1, RALB, RALBP1, RALGPS1, RANBP6,
RAP2B, RAPH1, RARRES1, RASSF4, RASSF8, RB1CC1, RBAK, RBFOX2, RBL2, RBM41, RBMS2, RBPMS2, RC3H1, RCAN1, RCAN2, RCBTB1, RCHY1, RCOR1, RDH14, REDIC1, RER1, RFK, RGL1, RGMB, RGN,
RGS12, RGS18, RGS21, RGS5, RHO, RHOBTB3, RHOQ, RIC1, RIC8B, RICTOR, RIMKLA, RIMKLB, RLIM, RMND5A, RNASEH2B, RNF125, RNF138, RNF141, RNF144B, RNF170, RNF180, RNF213, RNLS, ROBO2, ROCK1,
RORC, RPAP2, RPGR, RPL22L1, RPL37, RPL39, RPS23, RPS6KA3, RPS6KA6, RPSA, RSAD2, RSPO1, RUFY3, RUMY1, RUMY2, RUMY4, RUNX1T1, RUNX2, RWDD2B, RYR3, SACK1C, SAMD4A, SANBR, SBNO1, SC5D,
SCAF11, SCAI, SCAMP1, SCAP, SCARA3, SCARA5, SCHIP1, SCML4, SCN7A, SCPEP1, SCRT1, SDC3, SDK2, SEC14L1, SEC14L3, SEC14L5, SEC22A, SEC23A, SEC24A, SEC24C, SEC62, SEMA3A, SEMA3D, SEPTIN11, SEPTIN2,
SERF1A, SERF1B, SERP1, SERPINA1, SERPINB9, SESTD1, SETBP1, SETD6, SETD7, SF3A3, SFMBT1, SGCD, SGMS2, SGSM1, SH3BGRL2, SH3BP5, SH3D19, SH3GLB1, SH3TC2, SH3YL1, SHANK2, SHISA4, SHISA9, SHROOM4, SIAH3,
SIGMAR1, SIRPB1, SKP1, SLAMF7, SLC11A2, SLC12A8, SLC14A1, SLC15A2, SLC17A1, SLC17A6, SLC1A1, SLC1A3, SLC25A15, SLC25A21, SLC25A29, SLC25A33, SLC25A34, SLC25A40, SLC25A5, SLC25A53, SLC26A3, SLC26A7, SLC2A2, SLC2A6, SLC30A7,
SLC35A2, SLC35B4, SLC35D1, SLC35F5, SLC39A1, SLC39A3, SLC41A2, SLC46A3, SLC48A1, SLC49A4, SLC60A1, SLC60A2, SLC6A15, SLC6A16, SLC6A19, SLC71A2, SLC7A11, SLC7A14, SLC7A2, SLC7A6, SLC7A6OS, SLC9B2, SLCO5A1, SLITRK1, SLITRK3,
SMAD2, SMAD3, SMAD4, SMAD5, SMARCA5, SMARCE1, SMC2, SMC6, SMCO1, SMIM19, SNX13, SNX29, SOAT1, SOCS4, SOCS6, SORBS2, SORBS3, SOX6, SP100, SP3, SPACDR, SPAST, SPATA18, SPATS2L, SPC25,
SPCS3, SPECC1L, SPEF2, SPG11, SPG21, SPN, SPOCK1, SPRED1, SPRED2, SPRY4, SPTBN1, SPTLC2, SRD5A3, SREK1IP1, SRGAP3, SRSF1, SRSF8, SSH1, SSR1, SSR3, SST, ST18, ST6GAL1, ST6GAL2, ST8SIA3,
ST8SIA4, STAM2, STAMBP, STARD13, STARD3NL, STATH, STAU2, STC1, STC2, STEAP4, STK17A, STK17B, STK24, STK35, STK38L, STK40, STRBP, STS, STX17, STX3, STX7, STXBP4, STXBP5, STXBP5L, SUFU,
SULT1E1, SUN2, SUPT7L, SUSD4, SYAP1, SYNE3, SYNGAP1, SYNJ1, SYNJ2BP, SYNPO2, SYTL5, TAB3, TADA1, TAF4B, TAF5L, TAFA4, TANK, TAOK1, TAOK3, TAPBP, TARDBP, TASOR, TATDN2, TBC1D12, TBC1D14,
TBC1D23, TBC1D2B, TBC1D5, TBC1D8B, TBC1D9, TBL1X, TBPL2, TCEA1, TCF3, TCF4, TDRD6, TENM1, TENM4, TENT4B, TERB2, TET1, TET2, TET3, TEX15, TFEC, THAP1, THAP9, THRB, TIAM1, TIGAR,
TIMM10B, TIMP3, TINAG, TLCD4, TLL2, TLR10, TLR4, TM4SF20, TMCC3, TMCO1, TMEM132B, TMEM132D, TMEM132E-DT, TMEM161B, TMEM170B, TMEM182, TMEM186, TMEM192, TMEM196, TMEM220, TMEM236, TMEM242, TMEM243, TMEM248, TMEM254,
TMEM26, TMEM45B, TMEM64, TMEM70, TMEM97, TMF1, TMTC4, TNFRSF19, TNFSF10, TNFSF13B, TNFSF8, TNIK, TNKS, TNNI1, TNPO1, TNRC6A, TNRC6B, TNRC6C, TOMM5, TOR1AIP2, TOR1B, TOR2A, TOX, TOX3, TOX4,
TP53INP1, TP53TG3, TP53TG3B, TP63, TPM3, TPRG1, TRA2B, TRAM1, TRAM1L1, TRAPPC13, TRAPPC6B, TRDMT1, TRERF1, TRHDE, TRIM10, TRIM14, TRIM2, TRIM22, TRIM26, TRIM27, TRIM29, TRIM31, TRIM33, TRIM36, TRIM44,
TRIM48, TRIM5, TRIM55, TRIO, TRIP13, TRMT10A, TRMT44, TRMT5, TRMT9B, TRPS1, TSBP1, TSC22D1, TSEN15, TSHZ1, TSHZ2, TSPAN14, TSPYL6, TTC39C, TTC9, TTN, TTPAL, TUSC3, TUT7, TXK, TXNRD1,
TYW1, TYW1B, TYW3, UBA5, UBA6, UBE2D1, UBE2G1, UBE2H, UBL4A, UBLCP1, UBN2, UBQLN4, UBR2, UBTD1, UCN2, UFM1, UGT3A1, UNC119, UNC119B, UNC13A, UNC5C, UNC5D, UNKL, UPK1A, UQCC6,
USF3, USO1, USP15, USP27X, USP45, UST, UTS2B, VAPA, VAPB, VCPKMT, VPS13D, VPS36, VPS37A, VPS41, VPS53, VSIG10, VSTM1, VSTM4, VSX2, VTCN1, WASHC4, WDFY3, WDHD1, WDR33, WDR44,
WDR72, WDR82, WFDC13, WNT5A, WNT8B, WSB1, WSCD1, XIAP, XPNPEP3, XPO1, XPO4, XRCC5, XRN1, YAF2, YIPF6, YPEL2, YTHDF3, ZBP1, ZBTB1, ZBTB11, ZBTB24, ZBTB37, ZBTB41, ZBTB46, ZC3H11A,
ZC3H12C, ZDBF2, ZDHHC15, ZDHHC21, ZDHHC3, ZFC3H1, ZFHX3, ZFP1, ZFP14, ZFP2, ZFY, ZFYVE16, ZHX2, ZHX3, ZIC3, ZKSCAN8, ZMAT1, ZMYM4, ZMYND11, ZNF10, ZNF12, ZNF140, ZNF182, ZNF202, ZNF215,
ZNF229, ZNF264, ZNF275, ZNF280C, ZNF280D, ZNF286A, ZNF320, ZNF33A, ZNF33B, ZNF382, ZNF397, ZNF449, ZNF470, ZNF514, ZNF518A, ZNF527, ZNF529, ZNF544, ZNF549, ZNF559, ZNF562, ZNF564, ZNF582, ZNF594, ZNF605,
ZNF608, ZNF611, ZNF615, ZNF652, ZNF655, ZNF664, ZNF665, ZNF677, ZNF678, ZNF681, ZNF697, ZNF704, ZNF705A, ZNF705D, ZNF71, ZNF714, ZNF780B, ZNF805, ZNF813, ZNF850, ZPLD1, ZPR1, ZSCAN2, ZSCAN22, ZSCAN26,
ZSCAN30, ZSCAN31, ZXDC, ZYG11B

Gene set: hsa-miR-190b
